# GOCC_AXON_CYTOPLASM

Organism: Homo sapiens
Source: MSigDB 2026.2.Hs, GO cellular component

axon cytoplasm

Members (61):
- ACTR10 (actin related protein 10)
- AP3B1 (adaptor related protein complex 3 subunit beta 1)
- AP3B2 (adaptor related protein complex 3 subunit beta 2)
- AP3D1 (adaptor related protein complex 3 subunit delta 1)
- AP3M1 (adaptor related protein complex 3 subunit mu 1)
- AP3M2 (adaptor related protein complex 3 subunit mu 2)
- AP3S1 (adaptor related protein complex 3 subunit sigma 1)
- AP3S2 (adaptor related protein complex 3 subunit sigma 2)
- ARL8A (ARF like GTPase 8A)
- ARL8B (ARF like GTPase 8B)
- ARMC10 (armadillo repeat containing 10)
- ARMCX1 (armadillo repeat containing X-linked 1)
- ARMCX2 (armadillo repeat containing X-linked 2)
- ARMCX3 (armadillo repeat containing X-linked 3)
- ARMCX6 (armadillo repeat containing X-linked 6)
- BLOC1S1 (biogenesis of lysosomal organelles complex 1 subunit 1)
- BLOC1S2 (biogenesis of lysosomal organelles complex 1 subunit 2)
- BLOC1S3 (biogenesis of lysosomal organelles complex 1 subunit 3)
- BLOC1S4 (biogenesis of lysosomal organelles complex 1 subunit 4)
- BLOC1S5 (biogenesis of lysosomal organelles complex 1 subunit 5)
- BLOC1S6 (biogenesis of lysosomal organelles complex 1 subunit 6)
- DLG2 (discs large MAGUK scaffold protein 2)
- DST (dystonin)
- DTNBP1 (dystrobrevin binding protein 1)
- DYNC1H1 (dynein cytoplasmic 1 heavy chain 1)
- DYNLL1 (dynein light chain LC8-type 1)
- HAP1 (huntingtin associated protein 1)
- HDAC6 (histone deacetylase 6)
- HIF1A (hypoxia inducible factor 1 subunit alpha)
- HSBP1 (heat shock factor binding protein 1)
- HSPB1 (heat shock protein family B (small) member 1)
- KIF1A (kinesin family member 1A)
- KIF1B (kinesin family member 1B)
- KIF1C (kinesin family member 1C)
- KIF21A (kinesin family member 21A)
- KIF3A (kinesin family member 3A)
- KIF3B (kinesin family member 3B)
- KIF4A (kinesin family member 4A)
- KIF5A (kinesin family member 5A)
- KIF5B (kinesin family member 5B)
- KIF5C (kinesin family member 5C)
- KIFC2 (kinesin family member C2)
- MAP1A (microtubule associated protein 1A)
- MAPK8IP3 (mitogen-activated protein kinase 8 interacting protein 3)
- MAPT (microtubule associated protein tau)
- MGARP (mitochondria localized glutamic acid rich protein)
- NEFH (neurofilament heavy chain)
- NEFL (neurofilament light chain)
- NETO1 (neuropilin and tolloid like 1)
- OPA1 (OPA1 mitochondrial dynamin like GTPase)
- PAFAH1B1 (platelet activating factor acetylhydrolase 1b regulatory subunit 1)
- RAB21 (RAB21, member RAS oncogene family)
- RAB27B (RAB27B, member RAS oncogene family)
- SNAPIN (SNAP associated protein)
- SOD1 (superoxide dismutase 1)
- SPAST (spastin)
- SYBU (syntabulin)
- TMEM108 (transmembrane protein 108)
- TRAK1 (trafficking kinesin protein 1)
- TRIM46 (tripartite motif containing 46)
- ZC3H14 (zinc finger CCCH-type containing 14)

Exact source: GO:1904115
